# Tardbp (TAR DNA binding protein)

Organism: Mus musculus
Source: RegNetwork

Targets (15):
C4b, Chmp2b, Fcnb, Gtf2e1, Gtf2e2, Ldb1, Masp1, Mbl1, Mbl2, Med16, Nacc1, Pnn, Rela, Tardbp, Ubc
